Organism: Mus musculus
Source: Enrichr library MGI Mammalian Phenotype Level 4 2024
Set type: genes associated with a phenotype
Resource: http://www.informatics.jax.org/

Genes (16):
Rassf5, Sh3glb1, Pdgfrb, Casp3, Dap3, Fadd, Taf4, Trp53, Bub1, Ccdc80, Mgst2, Casp7, Lum, Ddit3, Apaf1, Dcc

Gene list: Decreased Fibroblast Apoptosis MP:0013502
